# N-terminal peptidyl-glutamine acetylation

Organism: Xenopus tropicalis
Source: Gene Ontology annotations
Aspect: biological process
Evidence codes: ISS sequence or structural similarity

The acetylation of a glutamine residue in protein to form the N5-methyl-L-glutamine derivative. The occurrence of this modification has not been confirmed. Its annotation in sequence databases is either due to the misidentification of 2-pyrrolidone-5-carboxylic acid, or to inappropriate homolog comparisons when proteolytic modification is more probable.

Genes annotated directly (1):
- naa20 (N(alpha)-acetyltransferase 20, NatB catalytic subunit): acts upstream of or within, ISS

Identifier: GO:0017192
Parent terms: is a N-terminal protein amino acid acetylation
